GO term: tight junction assembly
Species: Macaca mulatta
Database: Gene Ontology annotations
Description: A cellular process that results in the aggregation, arrangement and bonding together of a set of components to form a tight junction. A tight junction seals cells together in an epithelium in a way that prevents even small molecules from leaking from one side of the sheet to the other.
Identifier: GO:0120192
Synonyms: occluding cell junction assembly; occluding junction assembly
Parent terms: is a cell-cell junction assembly; is a tight junction organization
Child terms with annotated genes: bicellular tight junction assembly (37); tricellular tight junction assembly (2)
Aspect: biological process
Evidence codes: IBA biological aspect of ancestor; IEA electronic annotation

Genes annotated directly (2):
- MPDZ (multiple PDZ domain crumbs cell polarity complex component): involved in, IBA
- PATJ (PATJ crumbs cell polarity complex component): involved in, IBA

Genes annotated directly: involved in, IEA (4):
ACTG1, CDC45, CLDN11, DSG3

Further genes annotated to more specific terms (37):
- CDH5 (cadherin 5)
- CLDN1 (claudin 1)
- CLDN10 (claudin 10)
- CLDN14 (claudin 14)
- CLDN15 (claudin 15)
- CLDN16 (claudin 16)
- CLDN18 (claudin 18)
- CLDN19 (claudin 19)
- CLDN20 (claudin 20)
- CLDN22 (claudin 22)
- CLDN23 (claudin 23)
- CLDN24 (claudin 24)
- CLDN25 (claudin 25)
- CLDN3 (claudin 3)
- CLDN4 (claudin 4)
- CLDN6 (claudin 6)
- CLDN7 (claudin 7)
- CLDN8 (claudin 8)
- DLG1 (discs large MAGUK scaffold protein 1)
- ECT2 (epithelial cell transforming 2)
- ESAM (endothelial cell adhesion molecule)
- F6Z8S4
- FRMPD2 (FERM and PDZ domain containing 2)
- GRHL2 (grainyhead like transcription factor 2)
- ILDR1 (immunoglobulin like domain containing receptor 1)
- LSR (lipolysis stimulated lipoprotein receptor)
- MARVELD2 (MARVEL domain containing 2)
- MARVELD3 (MARVEL domain containing 3)
- MPP7 (MAGUK p55 scaffold protein 7)
- OCEL1 (occludin/ELL domain containing 1)
- OCLN (occludin)
- PAK2 (p21 (RAC1) activated kinase 2)
- PECAM1 (platelet and endothelial cell adhesion molecule 1)
- POF1B (POF1B actin binding protein)
- RAB13 (RAB13, member RAS oncogene family)
- RAMP2 (receptor activity modifying protein 2)
- TBCD (tubulin folding cofactor D)
